Organism: Mus musculus
Source: miEAA, NPInter mature

microRNAs (12):
- mmu-miR-6367
- mmu-miR-6394
- mmu-miR-488-3p
- mmu-miR-674-3p
- mmu-miR-125b-2-3p
- mmu-miR-1953
- mmu-miR-143-3p
- mmu-miR-3470b
- mmu-miR-670-3p
- mmu-miR-345-3p
- mmu-miR-125a-3p
- mmu-miR-351-5p

microRNA set: Slc35a4
